# transcription factor activity, RNA polymerase II core promoter sequence-specific binding involved in preinitiation complex assembly (GO:0001075)

Organism: Saccharomyces cerevisiae
Source: YeastEnrichr library GO Molecular Function 2018
Set type: genes annotated to a Gene Ontology molecular function

Genes (18):
TAF7 TAF14 TAF4 BUR6 TAF9 SPT15 HOT1 TAF13 TAF2 TAF12 TAF1 TAF6 TAF11 TAF10 TAF8 TAF5 NCB2 TAF3
